# organic acid biosynthetic process

Organism: Homo sapiens
Source: Harmonizome dataset GO Biological Process Annotations 2015
Set type: biological process

The chemical reactions and pathways resulting in the formation of organic acids, any acidic compound containing carbon in covalent linkage. (Gene Ontology, GO_0016053)

Genes (241):
DHFR2 SEPHS2 ELOVL3 MTHFR KYNU GLUL ALOX15B GLUD2 LIPT2 PER2 ACOT7 CYP7B1 FADS3 ACACA PLOD1 ALDH18A1 STAR ACOT8 AMACR BHMT GGT1 DSEL BBOX1 EDN2 GLS2
ELOVL1 THNSL1 BCAT2 DHRS9 PADI3 PRKAA1 XBP1 EDN1 PEX2 PRKAG1 GLUD1 DEGS1 PTGS1 TMLHE GAD1 SC5D CH25H PLA2G5 PRKAA2 DSE NOXRED1 GOT1 ASS1 RNPEPL1 ATIC
FADS2 FASN CPS1 LGSN ALOXE3 MECR ACSM3 AGXT PTGS2 SCD5 PTGES2 ALDH9A1 MCAT UGDH GOT2 GLS SLC1A3 ADI1 FAXDC2 ALDH8A1 CYP39A1 GGT5 CYP8B1 PRKAB1 PTGES3
GATM BAAT GGT6 AKR1A1 CSPG5 HAAO EIF2B1 PLA2G4F UROS HSD3B7 BHMT2 MRI1 RDH10 SHMT2 CTH PRKAG3 NDUFAB1 PADI1 FCER1A ACSM1 SYK NCAN PADI6 MIF CYP46A1
GGTLC1 ALDH1A2 PSPH MTR CD74 MSMO1 ACSL3 PRXL2B LTC4S MYO5A LTA4H FADS1 PTGDS PLP1 AKR1C4 AHCY GCH1 ACACB SLC27A5 UPB1 SHMT1 PLA2G4A DPYD IDO1 PRKAG2
ABCB11 CSPG4 EIF2B4 GPT2 PECR MTHFD2L ALOX5 ELOVL7 GART PYCR2 ENOPH1 HACD4 BRCA1 HACD1 GAMT KMO FADS6 TECR UST HTT PTGIS ACADM RNPEP HSD17B4 PSAT1
CHST14 ALOX5AP SLC27A2 GPT PRKAB2 AKR1D1 AOPEP CDO1 OAT EIF2B2 ALDH1A3 BGN SCP2 MTHFD1 ALDH4A1 SRR PKLR SCD PADI2 HACD2 ASNSD1 OTC CBR4 NANP PTGES
BCAT1 ACSF3 PYCR3 CYP1A1 PARK7 CHST12 DCN RGN ASL CAD MGST2 ELOVL6 LDHC VCAN OXSM ACOX2 HOGA1 MLYCD BCAN DECR2 HACD3 PADI4 HSD17B8 MTHFD2 ALOX12B
ALOX12 ELOVL2 MTHFD1L PRG3 ALOX15 PNPLA8 OLAH PHGDH SDS ELOVL5 GGTLC2 MTRR CARNS1 AGXT2 PLA2G1B LIAS AGMO MGLL THNSL2 PAH SLC35D1 MTAP CYP27A1 LPL ACSS1
NAGS ASNS DHFR FA2H UGP2 HSD17B12 ELOVL4 PYCR1 LIPC QKI KYAT1 FPGS APIP ACSS2 CYP7A1 GGT7

Link: http://amigo.geneontology.org/amigo/term/GO:0016053
